# Breast

Organism: Rattus norvegicus
Source: miEAA, miRWalk Organs mature

microRNAs (2):
- rno-miR-335
- rno-miR-200c-3p
